Transcription factor: ZNF260 (zinc finger protein 260)
Organism: Homo sapiens
Source: TFLink, small- and large-scale evidence

Targets (734):
AAR2, AARS2, ABCD1, ABHD13, ABRACL, ACLY, ACOT13, ADAM22, ADAMTS3, ADAP2, ADAT2, ADCY10, ADGRE2, ADGRE5, ADIPOR2, ADNP, AGAP1, AGAP2, AGGF1, AIFM1, AJUBA, AKAP6, ALG10, ALG10B, ALG5,
ALKBH2, ALKBH3, ANAPC5, ANKEF1, ANKRA2, ANKRD24, ANKRD40, ANO8, ANXA2, ANXA2R, AP1G1, AP3S2, APBA1, APBA3, AQR, ARAP1, ARID1A, ARID4B, ARID5B, ARL5A, ARMCX5, ASB6, ATAD3A, ATG4C, ATN1,
ATP2B4, ATP5F1A, ATP6V0A2, ATPAF2, AURKAIP1, AXDND1, BANF1, BCAS2, BCL11B, BCL9, BCO2, BMPR1B, BMS1, BNIP1, BPNT1, BRAF, BRD2, BRF2, BRWD1, C12orf76, C17orf75, C18orf32, C2CD5, C3orf38, C5orf52,
CALCOCO1, CAPZA1, CARS2, CBFB, CBX5, CC2D2A, CCAR1, CCAR2, CCDC159, CCDC18, CCDC180, CCDC22, CCDC77, CCDC81, CCDC97, CCNC, CCNE1, CCNG2, CCNI, CCNJL, CDC42EP4, CDC42SE1, CDCA2, CDIPT, CDK12,
CDK5RAP1, CEBPG, CENPU, CES3, CFAP298, CFAP298-TCP10L, CFAP410, CFAP65, CFAP74, CGGBP1, CHAC1, CHCHD2, CHEK2, CHMP4A, CITED2, CIZ1, CKB, CLASP1, CLASP2, CLPTM1, CMC2, CMTM7, CNIH3, CNTNAP2, COG2,
COG3, COL13A1, COMMD2, COPS2, COPS7B, COQ3, COQ8A, COQ8B, COX16, COX7A2, CPE, CRYM, CSTF2T, CUL4A, CWC27, CWF19L1, CZIB, DALRD3, DDIT4, DDN, DDX41, DET1, DIMT1, DIP2C, DIS3L,
DMAP1, DNAH2, DNAJC19, DNAJC24, DNAJC25, DNAJC25-GNG10, DNAJC9, DNM1, DOCK7, DPY19L4, DRG2, DSTYK, DTNA, DTWD1, DUS1L, DUSP6, DYRK4, DYTN, EAF1, ECI1, EDC4, EEF1A1, EEF1AKMT3, EFCAB10, EGLN2,
EHMT1, EID1, EIF1AD, EIF3E, EIF3F, EIF5A, EMC3, EMC4, EMC7, EME2, EMG1, EML2, ENDOV, ENPP3, EPB41L3, ERCC6L2, ESF1, ESYT1, EXD2, EXOSC3, EXOSC6, EXOSC8, FAF1, FAM227B, FAM228B,
FAM76B, FASTKD5, FBXO22, FBXW7, FBXW8, FBXW9, FDX2, FIRRM, FOXJ3, FRA10AC1, FRMD4B, FUT4, GABPB2, GALK2, GBA1, GEMIN4, GEMIN6, GFM2, GFRA1, GGPS1, GID4, GIN1, GINS1, GMDS, GNAL,
GOLIM4, GOSR1, GPATCH3, GPBP1L1, GPR39, GPR42, GPR85, GPRIN3, GRAMD1A, GRB2, GSTCD, GTF2H2C, GTF2H4, GTF3C3, GTF3C5, GTPBP3, H2AC12, H2BC12, H2BC18, H2BC5, H4C1, HADHA, HDAC2, HEBP2, HELQ,
HERC3, HEXIM2, HIC1, HLA-DMA, HMGA2, HMGB1, HSPB6, HUS1, IFT56, IFTAP, IGFLR1, IGHMBP2, IK, IMPDH2, ING1, INKA2, INO80B, INO80B-WBP1, INTS12, INTS14, INTS2, IPO11, IPO4, ISLR2, IST1,
IZUMO4, JCHAIN, JMJD1C, JMJD4, JOSD2, JRK, KANSL3, KBTBD4, KCND1, KCNH2, KCNK1, KCTD10, KCTD5, KCTD9, KDM5A, KIAA1671, KIFBP, KLHDC1, KLHDC9, KLHL26, KPNB1, KRT8, KRT86, KRTCAP2, LAMP1,
LAS1L, LATS2, LGI1, LGI4, LIG4, LIN37, LMAN2, LMO4, LRP12, LRRC49, LSG1, LSM5, LTN1, LYPD5, LZIC, MAN2C1, MAP2K3, MAP2K5, MBTPS2, MCF2L, MCM3AP, MDH1, MED18, MED23, MEF2A,
MEGF10, MEIS1, METTL1, METTL15, METTL18, METTL6, MIA2, MICB, MIF4GD, MIGA1, MITD1, MKRN2, MLEC, MNAT1, MOB3A, MORN4, MPLKIP, MRPL21, MRPL3, MRPL30, MRPL39, MRPL44, MRPL48, MRPL53, MRPL54,
MRPS18C, MRPS2, MRPS22, MRPS27, MRPS31, MRPS33, MRPS34, MTERF4, MTF2, MTIF2, MTMR9, MTOR, MTR, MXI1, N4BP3, NAA25, NAPG, NBL1, NBPF1, NCAM1, NDUFA11, NDUFA12, NDUFA2, NDUFAF1, NDUFAF3,
NDUFAF5, NDUFB7, NDUFC2, NDUFC2-KCTD14, NDUFS3, NDUFS7, NECAP1, NFE2L2, NIF3L1, NKAP, NME1, NME2, NMNAT1, NOC3L, NOL12, NOL9, NOP16, NOSIP, NPM1, NR1H2, NR2F1, NREP, NSL1, NUB1, NUDCD1,
NUDT19, NUDT7, NUF2, NUP37, NUP43, ODAD4, OGT, OSBPL7, OTUD7B, OTULIN, P2RX3, PAAT, PABPN1, PAFAH2, PARP6, PARPBP, PCBP2, PCDH1, PCID2, PCLAF, PCYT1A, PDCD6IP, PDE4B, PDE6D, PDXK,
PEX12, PEX13, PEX3, PFKL, PGBD4, PGS1, PHAF1, PHB2, PHF3, PHIP, PIERCE1, PIGB, PIGBOS1, PIGL, PIGQ, PIWIL4, PLEKHM3, PLK5, PMAIP1, PNPLA6, POLB, POLD1, POLDIP3, POLI, POLR2J3,
POLR3B, POP4, PPIL3, PPIP5K2, PPP1R3D, PPP4R1, PPP4R3A, PPP6R1, PPP6R3, PRDX1, PREX2, PRKCE, PROSER3, PRPF18, PRPF31, PRRG2, PRSS27, PSCA, PSMB6, PSMC1, PSMC2, PSMC4, PSMD1, PSMG3, PSMG4,
PSTK, PTCH1, PTP4A1, PTPN2, PUS10, PYURF, RAB11A, RAB18, RAB27A, RAB3GAP1, RAB3IP, RABEP2, RAI14, RARS1, RBBP5, RBL1, RBM28, RBM42, RBM45, RBSN, RCC1, RCOR1, RELA, RELN, RERE,
REX1BD, REXO4, RFX2, RGS3, RGS5, RNF150, RNF207, RNF41, RPL26L1, RPL27, RPL29, RPL37, RPL38, RPL7L1, RPLP1, RPS15, RPS17, RPS20, RPS24, RPS4X, RPS7, RPS8, RRP15, RTEL1, RTEL1-TNFRSF6B,
RTTN, RUVBL1, SAMD4B, SAR1B, SCP2, SDC2, SEC16B, SEC22B, SEL1L3, SEMA3A, SEMA6D, SETD1A, SF3A3, SF3B6, SHC4, SHF, SIKE1, SIRT6, SLC22A15, SLC24A1, SLC25A36, SLC27A5, SLC30A6, SLC33A1, SLC35A3,
SLC38A7, SLC39A3, SLC44A1, SLC4A1AP, SLX9, SMARCD2, SMC6, SMG5, SMG7, SMG8, SNAP23, SNAP47, SNAPC5, SNRNP27, SNRNP35, SNRPB, SNRPD1, SNRPE, SNUPN, SOX13, SPOCD1, SPOP, SPRED1, SPSB1, SREK1IP1,
SRFBP1, SRSF7, SSBP1, ST7, ST7L, STAT1, STAT3, STAT6, STMN3, STOX1, STX16, STX16-NPEPL1, SUGCT, SULF2, SUPT5H, SUPT7L, SYCP2L, TACO1, TAMM41, TAOK3, TARS2, TAS1R1, TATDN3, TBC1D19, TBC1D5,
TBCD, TCN1, TDP2, TEFM, TEX11, TFAP4, TFCP2, TFPT, THAP10, THUMPD1, TIMCC, TIMM29, TLE2, TMBIM6, TMEM101, TMEM128, TMEM144, TMEM222, TMEM242, TMEM259, TMEM41A, TMEM69, TMEM79, TNPO2, TOB2,
TOP3B, TOR1AIP1, TP53BP2, TRAF7, TRAPPC8, TRDMT1, TRIM46, TRIP4, TRPV1, TSC2, TSFM, TSHZ2, TSPAN31, TTC5, TTI2, TUBB2B, TUBGCP4, TVP23B, TXLNB, UBA2, UBE3B, UBL7, UBOX5, UBP1, UPK3BL1,
UQCC1, UQCR11, USPL1, UTP15, UTP3, VARS2, VAV1, VEGFA, VMAC, VPS13B, VPS25, VPS51, VTI1A, VWA8, WARS1, WDPCP, WDR11, WDR24, WDR25, WDR36, WDR70, WSCD1, YBEY, YIPF2, ZBTB14,
ZBTB40, ZBTB45, ZC3H10, ZC3H6, ZC3HC1, ZCCHC4, ZCCHC8, ZDHHC6, ZDHHC9, ZKSCAN2, ZKSCAN8, ZMPSTE24, ZMYND8, ZNF106, ZNF165, ZNF181, ZNF195, ZNF205, ZNF221, ZNF224, ZNF233, ZNF234, ZNF260, ZNF282, ZNF283,
ZNF302, ZNF335, ZNF343, ZNF354B, ZNF382, ZNF391, ZNF404, ZNF420, ZNF461, ZNF540, ZNF546, ZNF549, ZNF554, ZNF568, ZNF569, ZNF570, ZNF579, ZNF580, ZNF581, ZNF608, ZNF613, ZNF622, ZNF689, ZNF764, ZNF780A,
ZNF793, ZNF821, ZNF827, ZNF829, ZNF846, ZNF875, ZSCAN26, ZSCAN30, ZZZ3
